Curated gene-disease associations, DisGeNET
Organism: Homo sapiens

Sandhoff Disease, Infantile Type: HEXB
Sandhoff Disease, Juvenile Type: HEXB
Sarcoglycanopathies: SGCA
Sarcoma, Engelbreth-Holm-Swarm: EPO
Sarcoma, Experimental: EPO
Sarcoma, Jensen: EPO
Sarcopenia: SUPV3L1
Sarcosinemia: SARDH
Scapuloperoneal Form of Spinal Muscular Atrophy: TRPV4, SMN1, SMN2
Scapuloperoneal Syndrome, Neurogenic, Kaeser Type: DES
Scapuloperoneal myopathy: MYH7
Schilbach-Rott Syndrome: PTCH1
Schimke immunoosseous dysplasia: SMARCAL1
Schindler Disease, Type I: NAGA
Schindler Disease, Type II: NAGA
Schindler Disease, Type III: NAGA
Schinzel-Giedion syndrome: SETBP1, SKI
Schistosomiasis: PRDX1, TIMP3, RASSF1
Schistosomiasis mansoni: NOS2, SOD1, TLR9
Schizoaffective disorder, bipolar type: GABRB1, GABRA4
Schizophrenia Spectrum and Other Psychotic Disorders: COMT
Schizophrenia, Catatonic: MLC1
Schizophrenia, Childhood: MYT1L
Schizophrenia-like symptoms (uncommon): MAP6
Schizophreniform Catatonia: CHRM4
Schneckenbecken dysplasia: SLC35D1, INPPL1
Schnitzler Syndrome: IL1RN
Schnyder crystalline corneal dystrophy: UBIAD1
Schwannoma, Acoustic, Bilateral: NF2
Schwartz-Lelek syndrome: ANKH, GJA1
Scleral staphyloma: BEST1
Sclerocornea, Autosomal Dominant: GJA8
Sclerosis: IL1RN
Sclerosteosis: LRP4, SOST
Scott Syndrome: ANO6
Scrapie: PRNP, SOD1, ATF6
SeSAME syndrome: KCNJ10
Sea-Blue Histiocyte Syndrome: APOE
Sebaceous Gland Neoplasms: LEF1
Sebocystomatosis: KRT17
